Plasmacytoid dendritic cell(pDC), Venous blood
Homo sapiens, CellMarker 2.0

Cell Ontology: CL:0000784
Papers: Genetic landscape and autoimmunity of monocytes in developing Vogt-Koyanagi-Harada disease. Proceedings of the National Academy of Sciences of the United States of America 2020 (PMID 32989127)
Tissue: Venous blood
Condition: normal

Marker genes (2):
- CLEC4C (C-type lectin domain family 4 member C): experiment (PMID 32989127)
- IL3RA (interleukin 3 receptor subunit alpha): experiment (PMID 32989127)
